# SGCD

Organism: Homo sapiens
Source: Harmonizome dataset Pathway Commons Protein-Protein Interactions
Set type: interacting protein
Association: protein-protein associations from low-throughput or high-throughput protein-protein interaction data
Measurement: association by data aggregation

sarcoglycan, delta (35kDa dystrophin-associated glycoprotein). The protein encoded by this gene is one of the four known components of the sarcoglycan complex, which is a subcomplex of the dystrophin-glycoprotein complex (DGC). DGC forms a link between the F-actin cytoskeleton and the extracellular matrix. This protein is expressed most abundantly in skeletal and cardiac muscle. Mutations in this gene have been associated with autosomal recessive limb-girdle muscular dystrophy and dilated cardiomyopathy. Alternatively spliced transcript variants encoding distinct isoforms have been observed for this gene. [provided by RefSeq, Jul 2008] (NCBI Entrez Gene Database, 6444)

Genes (9):
- FLNC (filamin C)
- ADA (adenosine deaminase)
- SGCA (sarcoglycan alpha)
- SSPN (sarcospan)
- SERPINA3 (serpin family A member 3)
- SGCG (sarcoglycan gamma)
- SGCE (sarcoglycan epsilon)
- SGCB (sarcoglycan beta)
- DTNA (dystrobrevin alpha)

Link: http://www.ncbi.nlm.nih.gov/gene/6444
